Gene list: TUBA3E
Species: Homo sapiens
Database: Harmonizome dataset Pathway Commons Protein-Protein Interactions
Description: tubulin, alpha 3e.  (NCBI Entrez Gene Database, 112714)
Link: http://www.ncbi.nlm.nih.gov/gene/112714
Set type: interacting protein
Association: protein-protein associations from low-throughput or high-throughput protein-protein interaction data
Measurement: association by data aggregation

Genes (552):
ABCF1, ABCF3, ACIN1, ACTB, ACTL6A, ACTR1A, ACTR2, ADNP, AFG2A, AFG2B, AHNAK, AIFM1, ANAPC1, ANLN, ANXA7, AP1B1, AP3B1, APBB1IP, API5, AQR, ARAP1, ARCN1, ARF4, ARF5, ARFGEF2,
ARHGEF1, ARHGEF2, ARID1A, ATM, ATP6AP1, ATP6AP2, ATR, ATRX, AURKA, AURKB, BABAM1, BAZ1A, BCAS2, BCL7C, BCLAF1, BLM, BRD8, BRIX1, BTAF1, BUB1, BUB1B, BUB3, BZW1, BZW2, CALML5,
CAND1, CAPG, CAPZA1, CCNB1, CCNT1, CCT2, CCT3, CCT4, CCT5, CCT6A, CCT7, CCT8, CD81, CDC16, CDC23, CDC27, CDC5L, CDC73, CDK1, CDK12, CDK3, CDK9, CDKN2AIP, CHD1L, CHD3,
CHD4, CHD7, CHD8, CHEK1, CHERP, CKAP5, CLP1, CNOT1, COPA, COPB1, COPB2, COPG1, COPG2, COPS3, COPS5, COPS6, CPNE3, CPSF1, CPSF2, CPSF3, CPSF4, CPSF7, CSE1L, CSK, CSTF3,
CTNNA1, CTTN, CUL1, DCTN1, DCTN2, DDX1, DDX17, DDX19A, DDX19B, DDX21, DDX23, DDX39A, DDX39B, DDX3X, DDX41, DDX42, DDX46, DDX5, DEPDC7, DHX15, DHX8, DHX9, DIAPH1, DIAPH3, DIDO1,
DMAP1, DNAJA1, DNAJC13, DNM1L, DNM2, DOCK1, DOCK2, DPF2, DRG1, DSP, DYNC1H1, DYNC1LI2, EBNA1BP2, EEF1A1, EEFSEC, EFTUD2, EHD1, EHD4, EIF2S1, EIF2S2, EIF2S3, EIF3E, EIF3G, EIF3H, EIF3I,
EIF3L, EIF4A1, EIF4A3, EIF4G2, EIF5B, ELAVL1, ENAH, EPPK1, EPS8L2, ETF1, ETV6, EXOC1, EXOC2, EXOC3, EXOC4, EXOC5, EXOC7, EXOSC10, EXOSC6, FANCI, FASN, FEN1, FERMT1, FHOD1, FIP1L1,
FUBP1, FUS, FYTTD1, G3BP2, GATAD2A, GATAD2B, GCN1, GEMIN4, GNA14, GSDME, GSPT1, GTF2I, GTF3C1, GTF3C2, GTF3C3, GTF3C4, GTPBP4, GULP1, HBS1L, HDAC1, HDAC2, HDLBP, HELLS, HIP1R, HIRA,
HLTF, HNRNPA0, HNRNPA1, HNRNPA2B1, HNRNPA3, HNRNPAB, HNRNPC, HNRNPD, HNRNPF, HNRNPH1, HNRNPK, HNRNPM, HNRNPR, HNRNPU, HSP90AA1, HSP90AB1, HSP90B1, HSPA12A, HSPA5, HSPA8, HSPB1, HSPD1, HTATSF1, IK, ILF2,
ILF3, ILK, INTS1, INTS12, INTS13, INTS3, IPO5, IPO9, IQGAP1, KDM1A, KHDRBS1, KIF11, KIF21A, KIF27, KIF2C, KIF4A, KIFBP, KMT2D, KPNA1, KPNA2, KPNB1, KTI12, LDLRAP1, LEMD2, LGR4,
LIMS1, LMNA, LRRC40, LRRC47, LRWD1, LUC7L2, MAD1L1, MAGED2, MAP2K2, MAP2K3, MAP2K7, MATR3, MBD3, MDN1, MED4, METTL13, MLH1, MLKL, MORF4L1, MORF4L2, MRE11, MSH2, MSH6, MTA2, MVP,
MYH9, MYO15B, NACC1, NBN, NCAPD2, NCAPG, NCAPH, NCOR1, NCOR2, NDC80, NELFB, NELFCD, NFIC, NIBAN2, NIPBL, NOLC1, NONO, NR2C2, NR2F2, NR2F6, NSF, NSUN5, NUCLEOLIN, NUDC, NUF2,
NUP153, NUP155, NUP37, OLA1, ORC2, ORC3, OXSR1, PABPC1, PABPN1, PAK1, PAK4, PARP4, PARVA, PARVB, PAXIP1, PBRM1, PCBP2, PCF11, PDCD6IP, PDLIM7, PELP1, PFDN2, PFDN4, PFDN5, PFDN6,
PFKM, PFKP, PGAM5, PHGDH, PICALM, PIK3R4, PKN2, PKP3, PLEC, PLK1, PLRG1, PNN, POGZ, POLD1, POLE, POLR1C, POLR2A, POLR2E, PPP1CA, PPP2R1A, PPP2R1B, PRKAG1, PRKDC, PRPF19, PRPF40A,
PRPF6, PRPF8, PSMC1, PSMC2, PSMC3, PSMC4, PSMC5, PSMC6, PSMD1, PSMD11, PSMD12, PSMD13, PSMD2, PSMD3, PTBP1, PUF60, PUM2, PURA, PWP1, RACGAP1, RAD18, RAD21, RAD50, RAE1, RALY,
RANBP2, RANGAP1, RBBP5, RBBP7, RBM10, RBM14, RBM15, RBM17, RBM39, RBM4, RBM45, RBMX, RCOR1, RFC2, RFC3, RFC4, RFC5, RIF1, RING1, RIOK1, RNF2, ROCK2, RPL12, RPL13, RPL19,
RPL22, RPL23A, RPL3, RPL31, RPL36, RPL4, RPL7A, RPL8, RPLP0, RPS14, RPS18, RPS19, RPS25, RPS3, RPS6KA4, RPS6KB2, RTCB, RUVBL1, RUVBL2, S100A7, SART1, SCYL2, SEC23B, SEC31B, SEH1L,
SEPTIN7, SEPTIN9, SETX, SF3A1, SF3A3, SF3B1, SF3B2, SF3B3, SF3B4, SFPQ, SHOC2, SHROOM3, SLC25A3, SMARCA2, SMARCA5, SMARCAD1, SMARCB1, SMARCC1, SMARCC2, SMARCD1, SMARCE1, SMC1A, SMC2, SMC3, SMC4,
SMCHD1, SMN2, SND1, SNRNP200, SNRNP40, SNRNP70, SNRPB2, SNRPD3, SNUPN, SNW1, SPTAN1, SPTBN1, SQSTM1, SRP19, SRP54, SRP68, SRP72, SRRM1, SRRM2, SRSF1, SRSF11, SRSF2, SRSF3, SRSF5, SRSF6,
SRSF7, STAG1, SUGT1, SUMO1, SUPV3L1, SYMPK, SYNCRIP, TAF12, TAF9, TAOK1, TARDBP, TBL1XR1, TCP1, THOC1, THOC2, THRAP3, TIAL1, TIMM50, TLN1, TMPO, TOX4, TRAP1, TRIM28, TRIP12, TRIP13,
TRUB1, TSG101, TTK, TUBA1A, TUBA1C, TUBA3C, TUBA4A, TUBB, TUBB1, TUBB3, TUBB4B, TUBG1, TUBGCP2, TUBGCP3, TUFM, TWF1, U2AF1, U2AF2, U2SURP, UBA5, UBC, UBE2M, UBE2N, UBE2Q1, UBL4A,
UCHL5, UNC45A, UPF1, UPF2, USP39, USP48, VASP, VBP1, VHL, VIM, VMA21, VPS33B, VRK1, WAPL, WDR18, WDR33, WDR5, WIZ, XPO6, XRCC6, XRN2, YBX3, YTHDC2, YWHAE, YY1,
ZNF326, ZNF638
